RNA Polymerase II Transcription Initiation And Promoter Clearance
Homo sapiens, Harmonizome dataset Reactome Pathways 2024

Link: https://reactome.org/PathwayBrowser/#/R-HSA-76042
Set type: pathway
Association: protein-pathway associations from curated pathways
Measurement: association by literature curation

Genes (47):
TAF4B ERCC3 POLR2L GTF2H4 GTF2B GTF2E1 TAF9B POLR2A TAF5 GTF2F1 TAF13 POLR2I TAF7 POLR2J TAF6 TAF2 TAF10 GTF2A2 GTF2F2 POLR2D POLR2H TBP POLR2K TAF1L TAF12
TAF1 GTF2H5 POLR2G TAF4 MNAT1 GTF2H1 CDK7 POLR2E POLR2F TAF7L TAF11 TAF3 GTF2E2 TAF9 GTF2H2 CCNH POLR2B GTF2H3 POLR2C GTF2A1 ERCC2 TAF15
